cytoskeleton organization
Homo sapiens, Harmonizome dataset GO Biological Process Annotations 2025

A process that is carried out at the cellular level which results in the assembly, arrangement of constituent parts, or disassembly of cytoskeletal structures. (Gene Ontology, GO_0007010)

Link: http://amigo.geneontology.org/amigo/term/GO:0007010
Set type: biological process
Association: gene-biological process associations from curated gene annotations
Measurement: association by literature curation

Genes (118):
- ABI2 (abl interactor 2)
- AJUBA (ajuba LIM protein)
- ANK1 (ankyrin 1)
- APOE (apolipoprotein E)
- ARAP3 (ArfGAP with RhoGAP domain, ankyrin repeat and PH domain 3)
- ARC (activity regulated cytoskeleton associated protein)
- ARHGAP10 (Rho GTPase activating protein 10)
- ARHGAP4 (Rho GTPase activating protein 4)
- BIN1 (bridging integrator 1)
- BRWD1 (bromodomain and WD repeat domain containing 1)
- BRWD3 (bromodomain and WD repeat domain containing 3)
- BUB1B-PAK6 (BUB1B-PAK6 readthrough)
- CAMSAP1 (calmodulin regulated spectrin associated protein 1)
- CAPZB (capping actin protein of muscle Z-line subunit beta)
- CCL11 (C-C motif chemokine ligand 11)
- CCL13 (C-C motif chemokine ligand 13)
- CCL2 (C-C motif chemokine ligand 2)
- CCL24 (C-C motif chemokine ligand 24)
- CCL3 (C-C motif chemokine ligand 3)
- CCL7 (C-C motif chemokine ligand 7)
- CDC42BPB (CDC42 binding protein kinase beta)
- CECR2 (CECR2 histone acetyl-lysine reader)
- CFAP410 (cilia and flagella associated protein 410)
- CLASP1 (cytoplasmic linker associated protein 1)
- CLASP2 (cytoplasmic linker associated protein 2)
- CNN2 (calponin 2)
- CNTNAP1 (contactin associated protein 1)
- CSPG5 (chondroitin sulfate proteoglycan 5)
- DES (desmin)
- DIAPH1 (diaphanous related formin 1)
- DIAPH3 (diaphanous related formin 3)
- DMTN (dematin actin binding protein)
- DPYSL2 (dihydropyrimidinase like 2)
- DST (dystonin)
- EPB41L3 (erythrocyte membrane protein band 4.1 like 3)
- FGD1 (FYVE, RhoGEF and PH domain containing 1)
- FGD2 (FYVE, RhoGEF and PH domain containing 2)
- FGD3 (FYVE, RhoGEF and PH domain containing 3)
- FGD4 (FYVE, RhoGEF and PH domain containing 4)
- FGD5 (FYVE, RhoGEF and PH domain containing 5)
- FGD6 (FYVE, RhoGEF and PH domain containing 6)
- FITM2 (fat storage inducing transmembrane protein 2)
- FMNL2 (formin like 2)
- FMNL3 (formin like 3)
- KISS1 (KiSS-1 metastasis suppressor)
- KLHL20 (kelch like family member 20)
- KRT13 (keratin 13)
- KRT16 (keratin 16)
- KRT25 (keratin 25)
- KRT4 (keratin 4)
- KRT76 (keratin 76)
- LARP4 (La ribonucleoprotein 4)
- LIMD1 (LIM domain containing 1)
- LRCH3 (leucine rich repeats and calponin homology domain containing 3)
- MAPKAP1 (MAPK associated protein 1)
- MARK1 (microtubule affinity regulating kinase 1)
- MAST2 (microtubule associated serine/threonine kinase 2)
- MAST3 (microtubule associated serine/threonine kinase 3)
- MAST4 (microtubule associated serine/threonine kinase family member 4)
- MDK (midkine)
- MICAL1 (microtubule associated monooxygenase, calponin and LIM domain containing 1)
- MICAL2 (microtubule associated monooxygenase, calponin and LIM domain containing 2)
- MICAL3 (microtubule associated monooxygenase, calponin and LIM domain containing 3)
- MLST8 (MTOR associated protein MLST8)
- MTOR (mechanistic target of rapamycin kinase)
- NAA25 (N-alpha-acetyltransferase 25, NatB auxiliary subunit)
- NCKIPSD (NCK interacting protein with SH3 domain)
- NCOA3 (nuclear receptor coactivator 3)
- NEDD9 (neural precursor cell expressed, developmentally down-regulated 9)
- OBSL1 (obscurin like cytoskeletal adaptor 1)
- PACSIN1 (protein kinase C and casein kinase substrate in neurons 1)
- PACSIN2 (protein kinase C and casein kinase substrate in neurons 2)
- PACSIN3 (protein kinase C and casein kinase substrate in neurons 3)
- PAK4 (p21 (RAC1) activated kinase 4)
- PALLD (palladin, cytoskeletal associated protein)
- PCLO (piccolo presynaptic cytomatrix protein)
- PDZD8 (PDZ domain containing 8)
- PHIP (PHIP subunit of CUL4-Ring ligase complex)
- PLD2 (phospholipase D2)
- POTEF (POTE ankyrin domain family member F)
- PPP2R3C (protein phosphatase 2 regulatory subunit B''gamma)
- PRKCI (protein kinase C iota)
- PRPF40A (pre-mRNA processing factor 40A)
- PRR5 (proline rich 5)
- PTK2B (protein tyrosine kinase 2 beta)
- RAC2 (Rac family small GTPase 2)
- RANBP10 (RAN binding protein 10)
- RANBP9 (RAN binding protein 9)
- RHOBTB1 (Rho related BTB domain containing 1)
- RHOBTB2 (Rho related BTB domain containing 2)
- RHOG (ras homolog family member G)
- RHOU (ras homolog family member U)
- RICTOR (RPTOR independent companion of MTOR complex 2)
- RNASE1 (ribonuclease A family member 1, pancreatic)
- SEMA6A (semaphorin 6A)
- SH3BGRL3 (SH3 domain binding glutamate rich protein like 3)
- SH3D19 (SH3 domain containing 19)
- SH3KBP1 (SH3 domain containing kinase binding protein 1)
- SIPA1 (signal-induced proliferation-associated 1)
- SIPA1L3 (signal induced proliferation associated 1 like 3)
- SNUPN (snurportin 1)
- STRIP1 (striatin interacting protein 1)
- STRIP2 (striatin interacting protein 2)
- SYNE3 (spectrin repeat containing nuclear envelope family member 3)
- THY1 (Thy-1 cell surface antigen)
- TIMD4 (T cell immunoglobulin and mucin domain containing 4)
- TNFAIP3 (TNF alpha induced protein 3)
- TNIK (TRAF2 and NCK interacting kinase)
- TPM1 (tropomyosin 1)
- VPS72 (vacuolar protein sorting 72 homolog)
- WASF3 (WASP family member 3)
- WDPCP (WD repeat containing planar cell polarity effector)
- WTIP (WT1 interacting protein)
- ZMYM3 (zinc finger MYM-type containing 3)
- ZMYM4 (zinc finger MYM-type containing 4)
- ZMYM6 (zinc finger MYM-type containing 6)
- ZNF135 (zinc finger protein 135)
- ZRANB1 (zinc finger RANBP2-type containing 1)
